somatic diversification of immunoglobulins
Xenopus tropicalis, Gene Ontology annotations

The somatic process that results in the generation of sequence diversity of immunoglobulins.

Identifier: GO:0016445
Synonyms: somatic diversification of antibodies
Parent terms: is a somatic diversification of immune receptors; part of immunoglobulin production
Child terms with annotated genes: somatic diversification of immunoglobulins involved in immune response (4); somatic hypermutation of immunoglobulin genes (3); somatic recombination of immunoglobulin gene segments (8)
Aspect: biological process
Evidence codes: IEA electronic annotation

Genes annotated directly (2):
- aicda (activation-induced cytidine deaminase): acts upstream of or within, IEA
- rev1 (REV1, DNA directed polymerase): acts upstream of or within, IEA

Further genes annotated to more specific terms (11):
- pms2 (PMS1 homolog 2, mismatch repair system component)
- msh2 (mutS homolog 2)
- msh3 (mutS homolog 3)
- hmces (5-hydroxymethylcytosine binding, ES cell specific)
- xrcc4 (X-ray repair complementing defective repair in Chinese hamster cells 4)
- prkdc (protein kinase, DNA-activated, catalytic subunit)
- batf (basic leucine zipper transcription factor, ATF-like)
- lig4 (ligase IV, DNA, ATP-dependent)
- rnf168 (ring finger protein 168, E3 ubiquitin protein ligase)
- mlh1 (mutL homolog 1)
- sanbr (SANT and BTB domain regulator of CSR)
